# guanabenz

Organism: Rattus norvegicus
Source: DrugCentral

Targets (6):
- Adra2b (adrenoceptor alpha 2B): pIC50 8.77; gpcr
- Adra2c (adrenoceptor alpha 2C): pIC50 8.77; gpcr
- Adra1a (adrenoceptor alpha 1A): pIC50 6.41; gpcr
- Htr1a (5-hydroxytryptamine receptor 1A): pIC50 5.68; gpcr
- Adra1b (adrenoceptor alpha 1B): pKi 6.122; gpcr
- Adra2a (adrenoceptor alpha 2A): pIC50 8.77; gpcr
